Organism: Homo sapiens
Source: ChEA3 tissue library, endocrine glands
Content: genes co-expressed with the factor in samples of this tissue

Co-expressed genes (300):
LMO7, TPTE2P5, FAM184A, ZNF337, BBOF1, TMEM260, CRISPLD1, ATOSA, NAB1, ZCCHC7, TMF1, RP11-1023L17.1, OR2A9P, NBPF12, AF011889.5, NUDT3, NEURL4, ATP2C2, RBM5, RCAN3, RP13-726E6.2, IQCH, LRRC37A3, ZNF512, ABHD16A,
ANKRD18A, RP11-295P9.13, SSPN, RP4-777O23.3, CLUHP3, PDXDC1, SDHAP1, CHTOP, KHDRBS2, CRAMP1, EPC1, CECR7, RP11-419C5.2, MYOT, RP11-504P24.3, LINC00680, SNX18P3, ZNF518A, FAM231D, ZNF22, CCDC150P1, YAP1, RP13-33H18.1, RP11-106M3.2, FGF7,
PCBP2, CCDC183, CR392000.1, RP11-248C1.3, LMNTD2, HMGB1P35, FHL1, EPB41L5, RMP64, TRMT44, KIZ, PGAM2, PPFIA1, OR2A1, KRT5, ZKSCAN2, UPP2, C16orf46, AC241585.1, CREB1, AGAP9, EIF2B2, RP11-23J9.7, POLR1HASP, ZNF736,
CDK3, CDC14A, RP11-815J4.6, STAC3, TAF1, PRICKLE2, AGAP5, ZNF608, ALG1L2, INHCAP, RP11-50E11.2, CNTN4, RBBP4P2, PARG, DES, SLC30A5, SNRK, ULK4, CELF6, GFOD3P, RP11-141C7.2, EIF2AK3, IFT70A, GJA5, AC092835.2,
ARMCX4, OS9, AC007875.2, FBXO25, PDPR, MYH1, SUGT1, MGAM, BRINP3, PTPRQ, THSD1, IDSP1, AC097374.2, NKAPP1, CFAP44, MAL2, ADIRF, RP11-403F21.4, PEX1, MARK1, PPIEL, MTURN, C5orf67, HAPSTR1, ANKRD20A4P,
OR7E47P, RGS8, NUPR2, ANG, SPOPL, UHRF2P1, TMED11P, CMYA5, RPS3AP34, ACSM5P1, AMOTL1, DNAAF19, KIAA0040, C1QTNF3-AMACR, MIPEPP3, ARMC5, RP11-611O2.3, IFT38, C14orf93, TAOK1, GALNT11, PCGF3, OR2A20P, RP11-392E22.9, ZNF571,
PSPC1, GUCY2C, R3HDM2, MT1X, SELENON, ZBTB32, XX-CR54.1, GOLGA8M, ASB15, IRF2BP2, SSUH2, ST7, CAPN3, RPL23AP1, SMPDL3B, KIAA1614, GS1-114I9.3, RP11-496H1.1, CARINH, ATE1OSP, RP11-250H24.2, KCNJ10, COX6A2, ANKRD18DP, API5,
TDH, PPP1R2, RP11-141C7.5, RP11-119D9.4, OR2C3, RP11-508N22.9, RP11-903H12.5, TENT2, AC009120.3, PLGLB2, CFAP70, THBS3, INO80D, MEI4, RP11-266K4.1, CCDC192, TMEM62, KLRA1P, SMURF2P1, ALX3, ENPP7P1, CMTM2, AC010547.9, ATXN7L3B, RP11-204M4.2,
KIF27, ENPP7P4, LMOD1, DTWD1, AC090958.5, NUP210P3, FAM90A2P, XIRP2, BMS1P3, AKTIP, RP11-382B18.5, ADGRG3, BMS1P4, MED28P7, BDKRB2, DDX19B, SCAMP1, RNF2P1, RP11-146B14.1, PRDM11, RP11-206L10.8, RIMKLB, RRN3P2, RP11-303G3.6, ULK4P1,
CACNA1C, BX004987.1, MEF2C, RP11-495P10.10, PFN1P6, CYP4F25P, CFAP99, RP11-392E22.5, SUGT1P3, SORD2P, MUSTN1, FBXL22, DTNB, RP11-403I13.4, ACTN3, CD99P1, RP11-274B21.2, SETD3, HCG27, MRPL35P3, LIAT1, DEFB131A, XXBAC-BPG32J3.20, AC073464.7, JRK,
ZNF705EP, ZFTA, CHRND, RP11-434D12.1, CUL5, LMLN, RP11-526A4.1, RNY4P13, ZNF705A, CATSPERZ, FAM157A, KRT89P, XX-FW81066F1.2, RP11-73B2.6, AL365273.1, DEFB109D, RP1-172N19.1, PRB3, SPINK7, RPSAP41, ANTXRL, ZCCHC18, RP11-369J21.13, ZNF267, IP6K3,
PGBD4P3, RP3-465N24.5, HOMER2, BP-2171C21.2, PRSS51, IFITM4P, TEX21P, PARP4P3, RP11-23J9.6, RP11-262H14.11, CTD-2666L21.1, KCTD16, DEFB109B, RPS21P4, DEFB109A, CTD-2547E10.6, ANKRD62P1, RP5-937E21.8, RP11-43F13.1, OR5BT1P, ANKRD6, PARGP1, AC096579.13, SLC25A24P1, PDXDC2P

Transcription factor: ZNF140 (zinc finger protein 140)
